MYB116 binding targets
Arabidopsis thaliana, Plant Cistrome DAP-seq (O'Malley et al. 2016)

Family: MYB
Product: myb domain protein 116
GEO sample: GSM1925423
Assay: DAP-seq on PCR-amplified, unmethylated leaf genomic DNA
Peaks: 8961
Target rule: peak summit from 1,000 bp upstream to 200 bp downstream of the gene start

Genes with a peak near their start (2533):
5PTASE11, AAC2, AAE13, AAE2, AAE7, ABA1, ABCB11, ABCB20, ABCB21, ABCB28, ABCB9, ABCD2, ABCF1, ABCG18, ABCG40, ABCG6, ABO5, ACA.l, ACA11, ACA3, ACLA-2, ACLA-3, ACLB-1, ACR11, ACR12,
ACT12, ACT4, ACT7, ACX2, ADCL, ADF10, ADF11, ADF7, ADPG1, ADR1, ADR1-L3, ADT6, AFB5, AGD2, AGL21, AGL49, AGL55, AGL61, AGL66, AGL77, AGL81, AGL91, AGP19, AGP2, AGT2,
AHL22, AHP1, AHP3, AKR2B, AL2, ALDH3H1, ALMT9, AMT1;1, AMT1;3, ANK, ANK1, AOC4, AOP3, AP19, AP3, APC4, APG2, APG5, APPR6, APR1, APT4, APX5, APY1, ARF1, ARF19,
ARI1, arpc2b, ARR7, ARR9, AS2, ASB1, ASG7, ASG8, AST56, ASY2, AT1G01350, AT1G01450, AT1G01500, AT1G01570, AT1G01970, AT1G02020, AT1G02110, AT1G02150, AT1G02210, AT1G02470, AT1G02480, AT1G02870, AT1G03050, AT1G03520, AT1G03570,
AT1G03610, AT1G03640, AT1G03650, AT1G03660, AT1G03940, AT1G04230, AT1G04770, AT1G04850, AT1G05060, AT1G05270, AT1G05380, AT1G05430, AT1G05450, AT1G05540, AT1G05860, AT1G05925, AT1G05970, AT1G05980, AT1G05990, AT1G06002, AT1G06200, AT1G06210, AT1G06265, AT1G06340, AT1G06550,
AT1G06560, AT1G06645, AT1G06650, AT1G06790, AT1G06923, AT1G06990, AT1G07210, AT1G07220, AT1G07270, AT1G07300, AT1G07450, AT1G07460, AT1G07470, AT1G07680, AT1G07702, AT1G07795, AT1G07901, AT1G08040, AT1G08230, AT1G08270, AT1G08280, AT1G08340, AT1G08610, AT1G08800, AT1G09220,
AT1G09290, AT1G09330, AT1G09460, AT1G09520, AT1G09575, AT1G09660, AT1G09665, AT1G09740, AT1G09880, AT1G10020, AT1G10095, AT1G10220, AT1G10300, AT1G10417, AT1G10440, AT1G10650, AT1G10657, AT1G10980, AT1G11040, AT1G11050, AT1G11200, AT1G11440, AT1G11850, AT1G11925, AT1G11960,
AT1G12000, AT1G12064, AT1G12390, AT1G12451, AT1G12460, AT1G12570, AT1G12730, AT1G12760, AT1G13050, AT1G13200, AT1G13350, AT1G13608, AT1G13635, AT1G13640, AT1G13750, AT1G13780, AT1G13910, AT1G14225, AT1G14230, AT1G14430, AT1G14590, AT1G14630, AT1G14670, AT1G14688, AT1G15002,
AT1G15010, AT1G15250, AT1G15260, AT1G15385, AT1G15415, AT1G15490, AT1G15730, AT1G15740, AT1G16022, AT1G16225, AT1G16500, AT1G16858, AT1G16860, AT1G16870, AT1G16950, AT1G17285, AT1G17300, AT1G17340, AT1G17360, AT1G17430, AT1G17450, AT1G17790, AT1G18170, AT1G18210, AT1G18265,
AT1G18270, AT1G18290, AT1G18720, AT1G19485, AT1G19550, AT1G19620, AT1G19930, AT1G19970, AT1G19980, AT1G20220, AT1G20405, AT1G20460, AT1G20490, AT1G20540, AT1G20967, AT1G21280, AT1G21400, AT1G21440, AT1G21470, AT1G21530, AT1G21590, AT1G21630, AT1G22000, AT1G22060, AT1G22230,
AT1G22290, AT1G22403, AT1G22470, AT1G22670, AT1G22767, AT1G22885, AT1G23110, AT1G23120, AT1G23205, AT1G23350, AT1G23640, AT1G23650, AT1G23690, AT1G24130, AT1G24147, AT1G24267, AT1G24530, AT1G24560, AT1G24600, AT1G26100, AT1G26160, AT1G26208, AT1G26300, AT1G26520, AT1G26530,
AT1G26620, AT1G26730, AT1G26815, AT1G26940, AT1G27008, AT1G27213, AT1G27435, AT1G27461, AT1G27695, AT1G27890, AT1G28180, AT1G28281, AT1G28820, AT1G28830, AT1G29160, AT1G29290, AT1G29640, AT1G29700, AT1G29880, AT1G30080, AT1G30660, AT1G30730, AT1G30780, AT1G30800, AT1G31240,
AT1G31310, AT1G31380, AT1G31400, AT1G31490, AT1G31620, AT1G31710, AT1G31720, AT1G32172, AT1G32280, AT1G32630, AT1G32810, AT1G32928, AT1G33480, AT1G33530, AT1G34040, AT1G34047, AT1G34392, AT1G35180, AT1G35181, AT1G35333, AT1G35420, AT1G35510, AT1G35880, AT1G42440, AT1G44010,
AT1G44542, AT1G44970, AT1G45229, AT1G45242, AT1G45248, AT1G47280, AT1G47330, AT1G47530, AT1G47900, AT1G47940, AT1G47970, AT1G48160, AT1G48190, AT1G48195, AT1G48280, AT1G48570, AT1G49245, AT1G49250, AT1G49470, AT1G49520, AT1G49650, AT1G49730, AT1G49740, AT1G49800, AT1G50140,
AT1G50325, AT1G50510, AT1G50620, AT1G50691, AT1G50890, AT1G50930, AT1G50954, AT1G51055, AT1G51130, AT1G51530, AT1G51745, AT1G51790, AT1G51970, AT1G52050, AT1G52070, AT1G52140, AT1G52680, AT1G52750, AT1G52820, AT1G52910, AT1G53025, AT1G53290, AT1G53330, AT1G53541, AT1G53542,
AT1G53543, AT1G53550, AT1G53801, AT1G53930, AT1G54380, AT1G54610, AT1G54670, AT1G54840, AT1G54850, AT1G55525, AT1G55535, AT1G56040, AT1G56045, AT1G56140, AT1G56242, AT1G56320, AT1G56385, AT1G56400, AT1G56555, AT1G56700, AT1G57590, AT1G57660, AT1G58037, AT1G58242, AT1G58310,
AT1G59453, AT1G60010, AT1G60400, AT1G60410, AT1G60680, AT1G60750, AT1G60990, AT1G61020, AT1G61270, AT1G61470, AT1G61475, AT1G61490, AT1G61620, AT1G61640, AT1G61670, AT1G62240, AT1G62333, AT1G62680, AT1G62770, AT1G62978, AT1G63100, AT1G63140, AT1G63230, AT1G64180, AT1G64195,
AT1G64330, AT1G64340, AT1G64370, AT1G64561, AT1G64583, AT1G64610, AT1G64680, AT1G64700, AT1G64910, AT1G65090, AT1G65150, AT1G65810, AT1G65907, AT1G66110, AT1G66930, AT1G67020, AT1G67510, AT1G67570, AT1G67700, AT1G67785, AT1G67850, AT1G67950, AT1G68030, AT1G68110, AT1G69030,
AT1G69190, AT1G69420, AT1G69470, AT1G69570, AT1G69760, AT1G69890, AT1G70150, AT1G70505, AT1G71170, AT1G71680, AT1G71730, AT1G71740, AT1G71810, AT1G72141, AT1G72180, AT1G72230, AT1G72240, AT1G72410, AT1G72416, AT1G72820, AT1G72950, AT1G72960, AT1G73160, AT1G73350, AT1G73530,
AT1G73890, AT1G73940, AT1G74440, AT1G74800, AT1G74820, AT1G75290, AT1G75295, AT1G75370, AT1G75460, AT1G75530, AT1G75580, AT1G75600, AT1G76065, AT1G76070, AT1G76170, AT1G76190, AT1G76230, AT1G76270, AT1G76470, AT1G76550, AT1G76800, AT1G77010, AT1G77040, AT1G77310, AT1G77480,
AT1G77550, AT1G77560, AT1G77570, AT1G77700, AT1G77730, AT1G77815, AT1G78480, AT1G78560, AT1G78640, AT1G78922, AT1G79540, AT1G80150, AT1G80245, AT1G80470, AT1G80520, AT1G80530, AT1G80640, AT2G01010, AT2G01020, AT2G01021, AT2G01023, AT2G01160, AT2G01422, AT2G01460, AT2G01600,
AT2G01610, AT2G01720, AT2G01800, AT2G03110, AT2G03200, AT2G03230, AT2G03320, AT2G03570, AT2G04280, AT2G04390, AT2G04570, AT2G04680, AT2G04910, AT2G04940, AT2G05645, AT2G05752, AT2G05755, AT2G05830, AT2G06000, AT2G06002, AT2G06020, AT2G07360, AT2G07687, AT2G08986, AT2G13450,
AT2G13950, AT2G14110, AT2G14460, AT2G14692, AT2G14710, AT2G15580, AT2G15860, AT2G15980, AT2G16016, AT2G16200, AT2G16592, AT2G16668, AT2G16980, AT2G16990, AT2G17556, AT2G17880, AT2G18110, AT2G18240, AT2G18465, AT2G18570, AT2G18917, AT2G19050, AT2G19350, AT2G19360, AT2G19385,
AT2G19710, AT2G19750, AT2G19780, AT2G20970, AT2G21185, AT2G21200, AT2G21430, AT2G21570, AT2G22030, AT2G22370, AT2G22380, AT2G22420, AT2G22530, AT2G22620, AT2G22750, AT2G22805, AT2G22890, AT2G22942, AT2G23149, AT2G23160, AT2G23820, AT2G24030, AT2G24130, AT2G24530, AT2G24580,
AT2G24592, AT2G24650, AT2G24693, AT2G24880, AT2G25482, AT2G25530, AT2G25590, AT2G26090, AT2G26100, AT2G26500, AT2G26600, AT2G26690, AT2G26730, AT2G26780, AT2G26970, AT2G27270, AT2G27315, AT2G27430, AT2G27460, AT2G27730, AT2G27740, AT2G27940, AT2G28200, AT2G28790, AT2G28870,
AT2G28920, AT2G28940, AT2G28960, AT2G28970, AT2G29020, AT2G29040, AT2G29210, AT2G29250, AT2G29340, AT2G29360, AT2G29600, AT2G29654, AT2G29710, AT2G30320, AT2G30350, AT2G30362, AT2G30650, AT2G30720, AT2G30730, AT2G30985, AT2G31141, AT2G31210, AT2G31590, AT2G31710, AT2G31730,
AT2G31850, AT2G32110, AT2G32150, AT2G32240, AT2G32487, AT2G32500, AT2G33175, AT2G33510, AT2G33520, AT2G33705, AT2G33720, AT2G34170, AT2G34185, AT2G34186, AT2G34190, AT2G34590, AT2G34910, AT2G35380, AT2G35430, AT2G35470, AT2G35480, AT2G35580, AT2G35585, AT2G36280, AT2G36330,
AT2G36410, AT2G36430, AT2G36770, AT2G36916, AT2G37030, AT2G37200, AT2G37478, AT2G37480, AT2G38152, AT2G38304, AT2G38350, AT2G38630, AT2G38823, AT2G39170, AT2G39865, AT2G39870, AT2G39960, AT2G39975, AT2G40008, AT2G40070, AT2G40085, AT2G40116, AT2G40230, AT2G40290, AT2G40400,
AT2G40800, AT2G41040, AT2G41150, AT2G41170, AT2G41473, AT2G41600, AT2G41610, AT2G41640, AT2G42060, AT2G42150, AT2G42170, AT2G42300, AT2G42310, AT2G42388, AT2G42510, AT2G42835, AT2G42860, AT2G42990, AT2G43261, AT2G43445, AT2G43580, AT2G43640, AT2G43700, AT2G43870, AT2G43871,
AT2G43930, AT2G43960, AT2G44120, AT2G44130, AT2G44280, AT2G44300, AT2G44310, AT2G44430, AT2G44820, AT2G45180, AT2G45300, AT2G45340, AT2G45360, AT2G45590, AT2G45685, AT2G45750, AT2G45810, AT2G46230, AT2G46290, AT2G46320, AT2G46550, AT2G46620, AT2G47100, AT2G47360, AT2G47500,
AT2G47640, AT2G47670, AT2G48030, AT3G01142, AT3G01340, AT3G01380, AT3G01400, AT3G01410, AT3G01513, AT3G01690, AT3G01920, AT3G01961, AT3G01980, AT3G02065, AT3G02160, AT3G02315, AT3G02320, AT3G02420, AT3G02500, AT3G02880, AT3G03010, AT3G03020, AT3G03030, AT3G03700, AT3G03773,
AT3G04140, AT3G04525, AT3G04540, AT3G05050, AT3G05060, AT3G05270, AT3G05390, AT3G05425, AT3G05470, AT3G05610, AT3G05640, AT3G05670, AT3G05675, AT3G05725, AT3G05835, AT3G05858, AT3G05975, AT3G06170, AT3G06280, AT3G06390, AT3G06440, AT3G06450, AT3G06455, AT3G06610, AT3G06620,
AT3G06750, AT3G07010, AT3G07350, AT3G07425, AT3G07470, AT3G07480, AT3G07640, AT3G07910, AT3G08630, AT3G08890, AT3G09010, AT3G09310, AT3G09450, AT3G09620, AT3G09760, AT3G09800, AT3G09980, AT3G09990, AT3G10080, AT3G10116, AT3G10415, AT3G10526, AT3G10590, AT3G10880, AT3G11000,
AT3G11100, AT3G11325, AT3G11590, AT3G11780, AT3G11800, AT3G11810, AT3G12170, AT3G12510, AT3G12710, AT3G12775, AT3G13437, AT3G13440, AT3G13590, AT3G13660, AT3G13674, AT3G13677, AT3G13930, AT3G14395, AT3G14580, AT3G14600, AT3G14960, AT3G15070, AT3G15080, AT3G15180, AT3G15410,
AT3G15630, AT3G15760, AT3G15770, AT3G16160, AT3G16310, AT3G16610, AT3G16712, AT3G16880, AT3G16895, AT3G16900, AT3G16960, AT3G17030, AT3G17070, AT3G17130, AT3G17500, AT3G17570, AT3G17712, AT3G18120, AT3G18150, AT3G18450, AT3G18560, AT3G18870, AT3G18952, AT3G19080, AT3G19370,
AT3G19460, AT3G19500, AT3G19740, AT3G19895, AT3G20360, AT3G20390, AT3G20555, AT3G20557, AT3G20690, AT3G20760, AT3G21320, AT3G21330, AT3G21340, AT3G21980, AT3G22022, AT3G22180, AT3G22436, AT3G22450, AT3G22810, AT3G22910, AT3G22980, AT3G23160, AT3G23245, AT3G23300, AT3G23310,
AT3G23460, AT3G23930, AT3G24516, AT3G24600, AT3G24670, AT3G25030, AT3G25120, AT3G25130, AT3G25640, AT3G26140, AT3G26630, AT3G26730, AT3G26747, AT3G26770, AT3G26855, AT3G26950, AT3G26960, AT3G27200, AT3G27330, AT3G27340, AT3G27570, AT3G27910, AT3G27930, AT3G28155, AT3G28216,
AT3G28220, AT3G28440, AT3G29630, AT3G30370, AT3G30705, AT3G31402, AT3G32150, AT3G32896, AT3G32905, AT3G41761, AT3G41762, AT3G41768, AT3G41979, AT3G42060, AT3G42160, AT3G42380, AT3G42390, AT3G42570, AT3G42628, AT3G42630, AT3G43280, AT3G43290, AT3G43610, AT3G43840, AT3G44006,
AT3G44326, AT3G44785, AT3G44800, AT3G44805, AT3G45040, AT3G45050, AT3G45245, AT3G45490, AT3G45720, AT3G45770, AT3G45880, AT3G46110, AT3G46240, AT3G46270, AT3G46340, AT3G46630, AT3G46750, AT3G46810, AT3G46875, AT3G46880, AT3G47070, AT3G47342, AT3G47347, AT3G48180, AT3G48510,
AT3G48840, AT3G48900, AT3G48940, AT3G48970, AT3G49270, AT3G49440, AT3G49725, AT3G49840, AT3G49950, AT3G50030, AT3G50210, AT3G50230, AT3G50400, AT3G50420, AT3G50690, AT3G50764, AT3G50800, AT3G51090, AT3G51370, AT3G51390, AT3G51400, AT3G51560, AT3G51720, AT3G51730, AT3G52900,
AT3G53070, AT3G53140, AT3G53190, AT3G53294, AT3G53310, AT3G53370, AT3G53560, AT3G53650, AT3G54070, AT3G54085, AT3G54190, AT3G54200, AT3G54250, AT3G54570, AT3G54680, AT3G54830, AT3G54910, AT3G54980, AT3G55170, AT3G55180, AT3G55230, AT3G55665, AT3G55672, AT3G55700, AT3G56020,
AT3G56140, AT3G56350, AT3G56360, AT3G56590, AT3G57200, AT3G57210, AT3G57220, AT3G57280, AT3G57340, AT3G57400, AT3G57890, AT3G57910, AT3G58193, AT3G58196, AT3G58200, AT3G58330, AT3G58700, AT3G58860, AT3G59470, AT3G59695, AT3G59840, AT3G59923, AT3G60210, AT3G60260, AT3G60286,
AT3G60340, AT3G60560, AT3G60710, AT3G60770, AT3G60780, AT3G60897, AT3G60920, AT3G61113, AT3G61260, AT3G61270, AT3G61310, AT3G61320, AT3G61389, AT3G61410, AT3G61678, AT3G61680, AT3G61715, AT3G61723, AT3G61870, AT3G61930, AT3G62040, AT3G62050, AT3G62270, AT3G62380, AT3G62590,
AT3G62640, AT3G62650, AT3G62810, AT3G62850, AT3G62960, AT3G63040, AT3G63445, AT3G63450, AT3G66652, AT4G00590, AT4G00695, AT4G00700, AT4G00920, AT4G00985, AT4G01023, AT4G01355, AT4G01670, AT4G01703, AT4G01883, AT4G02300, AT4G02420, AT4G02450, AT4G02655, AT4G02740, AT4G02940,
AT4G03380, AT4G03405, AT4G03410, AT4G03420, AT4G03811, AT4G05040, AT4G05632, AT4G06639, AT4G08345, AT4G08360, AT4G08690, AT4G08691, AT4G08800, AT4G09649, AT4G09810, AT4G10030, AT4G10330, AT4G10430, AT4G10510, AT4G10680, AT4G10720, AT4G10820, AT4G11393, AT4G11410, AT4G11911,
AT4G12280, AT4G12380, AT4G12500, AT4G12530, AT4G12540, AT4G12640, AT4G12650, AT4G12870, AT4G13500, AT4G13790, AT4G13860, AT4G13990, AT4G14100, AT4G14103, AT4G14120, AT4G14320, AT4G15010, AT4G15020, AT4G15240, AT4G15260, AT4G15545, AT4G15710, AT4G15820, AT4G15960, AT4G16146,
AT4G16162, AT4G16360, AT4G16447, AT4G16563, AT4G16630, AT4G16695, AT4G17240, AT4G17245, AT4G17250, AT4G17430, AT4G17440, AT4G17470, AT4G17680, AT4G17765, AT4G18180, AT4G18380, AT4G18670, AT4G18860, AT4G18905, AT4G18930, AT4G19190, AT4G19370, AT4G19430, AT4G19645, AT4G19829,
AT4G19870, AT4G20160, AT4G20820, AT4G21170, AT4G21323, AT4G21620, AT4G21630, AT4G21902, AT4G21926, AT4G22050, AT4G22217, AT4G22485, AT4G22490, AT4G22520, AT4G22530, AT4G22560, AT4G22760, AT4G22940, AT4G23080, AT4G23120, AT4G23340, AT4G23370, AT4G23530, AT4G24060, AT4G24070,
AT4G24130, AT4G24170, AT4G24370, AT4G24380, AT4G24810, AT4G24840, AT4G24975, AT4G25600, AT4G25845, AT4G25885, AT4G25930, AT4G25980, AT4G26130, AT4G26240, AT4G26480, AT4G26810, AT4G26880, AT4G26910, AT4G27220, AT4G27415, AT4G27570, AT4G28000, AT4G28060, AT4G28330, AT4G28340,
AT4G28350, AT4G28800, AT4G28990, AT4G29620, AT4G29700, AT4G29970, AT4G29990, AT4G30750, AT4G30872, AT4G31010, AT4G31100, AT4G31280, AT4G31320, AT4G31441, AT4G31880, AT4G31960, AT4G32090, AT4G32120, AT4G32272, AT4G32295, AT4G32475, AT4G32510, AT4G32750, AT4G32760, AT4G32960,
AT4G32970, AT4G33080, AT4G33500, AT4G33540, AT4G33865, AT4G33905, AT4G33910, AT4G34090, AT4G34380, AT4G34550, AT4G34790, AT4G34800, AT4G34960, AT4G35080, AT4G35220, AT4G35240, AT4G35270, AT4G35410, AT4G35660, AT4G35725, AT4G35810, AT4G35980, AT4G36195, AT4G36245, AT4G36370,
AT4G36700, AT4G36820, AT4G37095, AT4G37240, AT4G37290, AT4G37295, AT4G37380, AT4G37480, AT4G37483, AT4G37710, AT4G38030, AT4G38040, AT4G38050, AT4G38300, AT4G38640, AT4G38650, AT4G38780, AT4G38781, AT4G38790, AT4G39230, AT4G39235, AT4G39470, AT4G39530, AT4G39720, AT4G39756,
AT4G39900, AT4G40011, AT4G40040, AT4G40042, AT5G01010, AT5G01015, AT5G01170, AT5G01430, AT5G01440, AT5G01720, AT5G01732, AT5G01750, AT5G02160, AT5G02240, AT5G02430, AT5G02615, AT5G03000, AT5G03120, AT5G03250, AT5G03460, AT5G03560, AT5G03620, AT5G03930, AT5G04050, AT5G04238,
AT5G04750, AT5G04860, AT5G04885, AT5G05820, AT5G05960, AT5G06130, AT5G06890, AT5G06940, AT5G07020, AT5G07400, AT5G07475, AT5G07571, AT5G07675, AT5G07940, AT5G08075, AT5G08315, AT5G08415, AT5G08420, AT5G09310, AT5G09430, AT5G09580, AT5G09820, AT5G09840, AT5G09880, AT5G10060,
AT5G10340, AT5G10580, AT5G10620, AT5G10740, AT5G10750, AT5G10770, AT5G11225, AT5G11600, AT5G11880, AT5G12340, AT5G12360, AT5G12410, AT5G12440, AT5G12460, AT5G12890, AT5G13430, AT5G14020, AT5G14030, AT5G14050, AT5G14105, AT5G14150, AT5G14160, AT5G14330, AT5G14410, AT5G14520,
AT5G15040, AT5G15180, AT5G15200, AT5G15520, AT5G15790, AT5G15845, AT5G15853, AT5G16140, AT5G16160, AT5G16170, AT5G16720, AT5G16740, AT5G16920, AT5G17120, AT5G17795, AT5G17910, AT5G18310, AT5G18450, AT5G18500, AT5G18550, AT5G18755, AT5G18840, AT5G18940, AT5G19030, AT5G19060,
AT5G19095, AT5G19390, AT5G19440, AT5G19485, AT5G19490, AT5G19500, AT5G19700, AT5G19729, AT5G19730, AT5G19800, AT5G19830, AT5G19880, AT5G20090, AT5G20100, AT5G20180, AT5G20290, AT5G20820, AT5G20890, AT5G21970, AT5G22440, AT5G22660, AT5G22700, AT5G23170, AT5G23240, AT5G23535,
AT5G23840, AT5G23970, AT5G24080, AT5G24350, AT5G24610, AT5G24760, AT5G24810, AT5G24820, AT5G25170, AT5G25230, AT5G25970, AT5G26160, AT5G26270, AT5G26360, AT5G26620, AT5G26731, AT5G27370, AT5G27400, AT5G27410, AT5G27530, AT5G27760, AT5G27889, AT5G27890, AT5G27920, AT5G27930,
AT5G27967, AT5G27980, AT5G28500, AT5G28931, AT5G30495, AT5G32619, AT5G33399, AT5G34780, AT5G34870, AT5G34882, AT5G35120, AT5G35200, AT5G35631, AT5G35640, AT5G35760, AT5G36100, AT5G37170, AT5G37240, AT5G37485, AT5G37490, AT5G37667, AT5G37670, AT5G37690, AT5G38320, AT5G38580,
AT5G38680, AT5G38720, AT5G38730, AT5G38760, AT5G38810, AT5G38890, AT5G38940, AT5G39010, AT5G39020, AT5G39600, AT5G39850, AT5G40190, AT5G40400, AT5G40405, AT5G40470, AT5G40540, AT5G40855, AT5G41100, AT5G41110, AT5G41270, AT5G41470, AT5G41580, AT5G41992, AT5G42223, AT5G42232,
AT5G42610, AT5G42720, AT5G42895, AT5G43100, AT5G43211, AT5G43403, AT5G43410, AT5G43530, AT5G43535, AT5G43540, AT5G43720, AT5G43725, AT5G43730, AT5G43930, AT5G44170, AT5G44220, AT5G44300, AT5G44380, AT5G44400, AT5G44500, AT5G44570, AT5G44970, AT5G45360, AT5G45990, AT5G46115,
AT5G46150, AT5G47000, AT5G47030, AT5G47400, AT5G47510, AT5G47700, AT5G47710, AT5G47930, AT5G48385, AT5G48460, AT5G48550, AT5G48960, AT5G49040, AT5G49050, AT5G49138, AT5G49334, AT5G49430, AT5G49440, AT5G49525, AT5G49860, AT5G50000, AT5G50010, AT5G50011, AT5G50012, AT5G50020,
AT5G50040, AT5G50340, AT5G50345, AT5G50780, AT5G50801, AT5G50900, AT5G51000, AT5G51010, AT5G51390, AT5G51420, AT5G51510, AT5G51570, AT5G51620, AT5G51770, AT5G51920, AT5G52080, AT5G52130, AT5G52150, AT5G52220, AT5G52380, AT5G52390, AT5G52810, AT5G53380, AT5G53420, AT5G53710,
AT5G53720, AT5G53930, AT5G54067, AT5G54148, AT5G54300, AT5G54830, AT5G54890, AT5G55010, AT5G55180, AT5G55210, AT5G55320, AT5G55450, AT5G56365, AT5G56430, AT5G56770, AT5G56840, AT5G57650, AT5G57655, AT5G57760, AT5G57820, AT5G57860, AT5G58200, AT5G58620, AT5G59060, AT5G59070,
AT5G59105, AT5G59680, AT5G59790, AT5G60580, AT5G60650, AT5G60710, AT5G61300, AT5G61360, AT5G61660, AT5G61680, AT5G61880, AT5G61950, AT5G62065, AT5G62150, AT5G62210, AT5G62350, AT5G62865, AT5G63100, AT5G63350, AT5G63700, AT5G63710, AT5G63820, AT5G63960, AT5G64110, AT5G64500,
AT5G64650, AT5G64816, AT5G64910, AT5G65030, AT5G65120, AT5G65205, AT5G65207, AT5G65300, AT5G65305, AT5G65380, AT5G65550, AT5G65840, AT5G65880, AT5G66005, AT5G66010, AT5G66050, AT5G66052, AT5G66500, AT5G66580, AT5G66780, AT5G67455, ATCAD4, ATDAD1, ATE2F2, ATERDJ2B,
ATG12A, ATG2, ATG6, ATG8F, ATH9, ATI2, ATIM, AtIPCS1, ATL2, ATL8, AtLEA4-1, ATMAP65-6, ATOBGM, ATPMEPCRB, ATPMEPCRD, ATR2, ATRPAC42, AtRZ-1b, ATU2AF35A, ATX2, ATZW10, AVP1, B ALPHA, B70, BAG6,
BARD1, BASL, BASS2, BBD1, BBX15, BBX8, BCAT-1, BCAT3, BCAT7, BCCP2, BCE2, BETA-OHASE 1, BG1, BGL2, BGLU36, BGLU46, bHLH115, BIR6, BRG3, BRL1, BSK4, BSM, BTI3, BUG22, BZIP17,
bZIP42, C2, C4H, CA1, CAC1, CAK4, CAM8, CAM9, CASP4, CASP5, CAT2, CAT9, CB5-B, CBF2, CBL1, CcdA, CCoAOMT1, CCR1, CDC27a, CDEF1, CDKC;1, CDKD1;1, CDPMEK, CEL5, CEP1,
CER1, CER2, CER3, CER4, CER9, CESA5, CFM2, ChiC, CHIL, CHR11, CHR24, CHX24, CHX25, CHX6A, CIPK15, CIPK18, CIPK8, CJD1, CKB2, CLE26, CLE45, CLE6, CLPC1, CLPS3, CLT1,
CML23, CMT2, CNBT1, CNGC6, CNX1, CO, COBL1, COL1, COL5, COP9, COPT6, COR15B, COR47, CP12-3, CP31B, CPC, cpHsc70-2, CPK14, CPK18, CPK23, CPK31, CPK33, Cpn60beta3, CPSF100, CPSF73-I,
CPSF73-II, CRB, CRK1, CRK12, CRK18, CRK19, CRK25, CRK37, CRK40, CRK42, CRL2, CRLK1, CSA1, CTF2A, CTF7, cwINV4, CXE18, CYCA3;3, CYCP3;2, CYP702A8, CYP707A1, CYP708A1, CYP709B3, CYP716A1, CYP71A24,
CYP71B31, CYP72A14, CYP72A7, CYP735A2, CYP76C3, CYP79A3P, CYP79B3, CYP81D1, CYP81D5, CYP84A4, CYP86A2, CYP86A4, CYP94B3, CYP96A11, CYP96A15, CYP96A2, CYP96A9, CYSB, CYSC1, CYSD1, D-CDES, DAD2, DAZ1, DCL2, DDB1B,
DEG2, DEG9, DEP, DER1, DER2.1, DET1, DFL2, DFR, DGAT2, DGK6, DGR1, DHNAT1, DHS2, DIN4, DIR1, DL1E, DLAH, DML1, DMP2, DMS3, DOR, DPA4, DPD1, DREB19, DRL1,
DRP4A, DRP5A, DRT101, DUR3, EBP, EC1.4, ECP63, ECT1, ECT6, EDA10, EDA3, EDA39, EDA4, EDD1, EDR2, EDS1, EFE, EIF4A-III, EIF4A1, EIF4G, eIFiso4G1, EIR1, ELC, ELF4-L4, ELF7,
ELP2, EM1, EMB1144, EMB1290, EMB1586, emb2191, EMB2261, EMB2271, EMB2763, EMB2775, EMB3136, EMP1, ENODL11, ERD15, ERF1, ESC, ESE3, ESP, EXL4, EXO70G1, EXP3, EXPA4, FAP2, FAS2, FBA6,
FC1, FD3, FdC2, Fes1C, FHY3, FIB, FIM5, FIP2, FKBP12, FLA16, FLN2, FLR1, FMN/FHY, FRB1, FRS9, FT1, FUS12, G18F, G6PD4, G6PD5, GA2OX4, GA2OX6, GAD3, GAD4, GASA6,
GATA11, GATL10, GATL7, GAUT12, GC1, GCL2, GDI, GDPD4, GEA6, GH9B8, GI, GILT, GL2, GLC, GLIP7, GLN1;4, GLR2.8, GNA1, GolS10, GolS6, GPAT5, GPDHC1, GPK1, GPP1, GPX5,
GRF7, GRP4, GRX480, GrxC5, GSTU1, GSTU20, GTB1, GTE3, HAG2, HAI3, HAT9, HB52, HCD1, HCF101, HCF173, HDG3, HEB2, HEMA2, HEMD, HERK1, HHP1, HINT 2, HIPL2, HIS4, HIT1,
HIT3, HK2, HLECRK, HMG, HMG1, HMT3, HPR3, HRD, HRS1, HSFA1E, HSL2, HSP90.1, HSPRO2, HTB11, HUA1, HUB1, IAA12, IAA15, IAA20, IAA6, IBH1, IBR5, IDD7, IDL1, ILA,
ILL6, IMB1, IMPA-5, IMPA-7, IMPL2, INP1, IP5PI, IPK1, IQD11, IQD13, iqd17, IQD20, iqd21, iqd32, IRE1A, IREG2, IREG3, IRX12, IRX3, JAZ10, JAZ6, KAB1, KAI2, KAO2, KAT5,
KCO3, KCS10, KCS12, KCS7, KUP5, LAC1, LAC17, LACS9, LAP1, LAP3, LAP5, LAP6, LAS1, LBD1, LBD11, LBD15, LBD20, LBD26, LCR27, LCR46, LCR7, LCR80, LCR9, LEA, LEA3,
LEA7, LFR, LGO, LGT5, LHCB2.2, LIN2, LINC2, LNG2, LOG2, LOG5, LOV1, LOX6, LPA1, LPPbeta, LPR1, LpxD1, LRB1, LSD1, LSM1A, LUH, LUP1, LUT2, LWD2, LysoPL2, MAA3,
MAC5C, MAF1, MAPKKK18, MAPR3, MBD11, MBD4, MBR1, MC9, MCC1, MCM2, MCM3, MCM4, MED19A, MED6, MEE15, MEE20, MEE26, MEE3, MEE47, MEE69, MEF22, MEI1, MEMB11, MES15, MES16,
MES19, MFDX1, MFP2, MGT7, MIF2, Mik, MIOX1, MIR157c, MIR159a, MIR161, MIR164b, MIR166a, MIR169g, MIR171b, MIR319a, MIR396b, MIR413, MIR416, MIR824, MIR830, MIR835, MIR838, MIR842, MKK9, ML5,
MOS2, MPK1, MPK19, MPK7, MPK9, MRH1, MRLK, MSD1, mSFC1, MSH4, MSP2, MSRB3, MT1C, MTM1, MYB111, MYB2, MYB3, MYB39, MYB41, MYB43, MYB49, MYB6, MYB76, MYB80, MYBC1,
MYR1, MYR2, NAC006, NAC019, NAC025, NAC027, NAC053, NAC076, NAC105, NAC13, NAC3, NAC6, NADK3, NAF1, NAP12, NAS4, NAXT1, NBS1, NCLPP7, NDPK3, NF-YA3, NF-YA6, NF-YA8, NFD4, NFD5,
NFD6, NGA1, NGA2, NHX8, NIP2, NIP4;2, NIT1, NLP1, nPAP, NPGR2, NPQ4, NRPB1, NRPB12, NRPD4, NRT2.3, NS2, NTRA, NUB1, NUDT24, NUDT8, NYE1, OBF5, OEP37, OFP15, OFP4,
OLEO3, OPR2, OPT5, ORC1B, ORP4B, OTS2, OVA2, PAE2, PAL4, PAM68, PANK2, PAP1, PAP28, PCK1, PCL1, PDF1A, PDF2, PDH-E1 ALPHA, PDIL1-2, PDIL1-4, PDLP7, PE11, PEL1, PEL3, PELPK1,
PEN2, PEPR2, PES1, PEX11B, PFK2, PFK3, PGSIP5, PHB5, PHF1, PHI-1, PHIP1, PHOS32, PHT1;4, PHT2;1, PHT3;1, PIF3, PIN3, PIN4, PIN6, PIN7, PIRL2, PIRL6, PKDM7D, PKp3, PLIM2a,
PLP4, PME1, PMEPCRF, PMH1, PMR6, PMS1, PMT6, PNC2, PnsB4, PnsB5, POB1, POLD3, POM1, PP2-A13, PP2-B14, PP2-B7, PP2A-2, PP2A-3, PP2C5, PPa2, PPC1, PPCK1, PR1, PRE5, PRHA,
PROPEP3, PRORP2, PRORP3, PSBP-1, PSD3, PSL4, PSRP2, PSRP6, PSS1, PTAC7, PTR1, PUB26, PUB38, PUM13, PUP15, PUP16, PUP9, PUR5, PUT1, PUT2, PXN, PYL7, PYR4, QWRF4, QWRF8,
RAB8, RAB8C, RABA4D, RABA5d, RABE1c, RAD23C, RALFL24, RALFL32, RAN4, RAP2.1, RAP2.11, RBL6, RBP47B, RD26, RECQSIM, REME1, REV3, RGF6, RGTA1, RHA1, RHB1A, RHM1, RID3, RLK4, RLP1,
RLP33, RNL, ROPGEF11, ROPGEF5, RP1, RPE, RPN13, RPS15AD, RPS17, RR14, RR23, RRA2, RRTF1, RS40, RSH3, RTFL15, RUB3, RUL1, RUP1, RUS1, RWA4, RWP1, SAMBA, SAP130b, SAP18,
SAPX, SAUR68, SBI1, SCP2, SCPL13, scpl30, scpl46, SCPL49, SCRL6, SDG14, SDG25, SDG40, SDH7, SEC15A, SEC6, SEC61 BETA, SEN1, SERAT1;1, SERK5, SFGH, SFH12, SFR6, SGR2, SGR4, SHM7,
SHOT1, SIEL, SK2, SK41, SK42, SKdZeta, SKL2, SKOR, SKP2A, SKS1, sks5, SLAH1, SMAP1, SMU2, SNAP33, SNL6, SNOR37-2, SNOR77, SNRK2.7, SOS3, SP1L4, SPD1, SPI, SPK1, SPL1,
SPL2, SPL7, SPL9, SPP, SPT16, SQP1, SRO1, SRO3, SRS6, SS2, STO, STR18, STY8, SULTR1;2, SULTR3;1, SURF1, SUT4, SVB, SWEET11, SWEET13, SWEET14, SWEET9, SYN4, SYP131, SYP132,
SYP52, SYP61, TAAC, TAF4B, TAFII21, TAPX, TBL7, TBP2, TDP1, TERT, TET14, TET16, TET2, TGA7, THA1, THA2, THFS, Tic20-IV, Tic62, TIL, TIL1, TIM44-2, TOC75-IV, TOM1, TPPB,
TPPI, TPPJ, TPR2, TPS02, TPS1, TPX2, TRM14, TRM9, TRX-M4, TSB2, TSBtype2, TSO2, TT2, TT4, TUA3, U12, U2AF35B, U6acat, UBA1, UBC1, UBC14, UBC16, UBC17, UBC19, UBC30,
UBC33, UBC34, UBP18, UBQ3, UBQ6, UGT71C3, UGT72B3, UGT78D1, UGT84B2, UGT88A1, ULT2, UMAMIT1, UMAMIT13, UMAMIT2, UMAMIT34, UMAMIT8, UREG, UTR6, UVR3, UVR8, VAMP725, VAP27-1, VEL1, VEL2, VEP1,
VHA-A, VHA-E2, VPS2.2, VPS45, VSP1, WAKL5, WAVE5, WIH2, WLIM1, WNK6, WNK8, WOX14, WRKY24, WRKY51, WRKY56, WRKY7, XBCP3, XTH13, XTH19, XTH25, XTH33, YLMG1-2, YLS5, YSL1, YSL3,
ZEU1, ZF1, ZFP4, ZFP8, ZIP2, ZIP3, ZIP4, ZIP7
